# Asb9 (ankyrin repeat and SOCS box-containing 9)

Organism: Mus musculus
Source: RegNetwork

Targets (1):
- Ckmt1 (creatine kinase, mitochondrial 1, ubiquitous)
